Organism: Homo sapiens
Source: DisGeNET, all sources
Class: Disease or Syndrome

Score below 0.1, mostly text-mined (6):
- IGF1 (insulin like growth factor 1)
- SERPINE1 (serpin family E member 1)
- POLA1 (DNA polymerase alpha 1, catalytic subunit)
- CXCL12 (C-X-C motif chemokine ligand 12)
- MIR122 (microRNA 122)
- MIR451A (microRNA 451a)

Disease: Non-proliferative retinopathy
UMLS: C4728219
